Disease: fumarase deficiency
Species: Homo sapiens
Database: Rat Genome Database disease ontology annotations
Description: An amino acid metabolic disorder characterized by metabolic acidosis, elevated levels of fumaric acid in the urine, early-onset hypotonia, profound psychomotor retardation, and brain abnormalities that has material basis in homozygous or compound heterozygous mutation in FH on 1q43.
Identifier: DOID:0111261
Synonyms: FMRD; fumarate hydratase deficiency; fumaric aciduria
Parent terms: is a autosomal recessive disease; is a Muscle Hypotonia; is a Psychomotor Disorders; is a amino acid metabolic disorder
Evidence codes: EXP inferred from experiment; IAGP association of genotype and phenotype

Genes annotated directly (1):
- FH (fumarate hydratase): EXP from CTD; IAGP from ClinVar; IAGP from OMIM; 25 more
